Organism: Homo sapiens
Source: ENCORI (starBase), predicted sites supported by Argonaute CLIP-seq

Targets (1852):
PPARA, SLC39A9, GCLM, GCC2, PITHD1, ARFIP1, INO80D, BRI3BP, ROBO4, ARL2, AGPAT3, SLC35F1, PIKFYVE, ZNF789, AC091167.2, LATS1, ERLIN2, CNPPD1, NEBL, ST3GAL5, FN1, GRSF1, MOGS, ESAM, GXYLT2,
NKX3-2, PSMB6, TNRC6A, CCSAP, GK5, NELFA, PRKAA2, PPFIA3, SBNO1, ZYX, GPSM1, BAX, ACVR2B, WTAP, SLC7A1, GPR107, ATP6V1H, ZNF343, CLDND1, SLC2A13, RRAS, CERS5, NRP1, AKIRIN1, RETREG3,
VAT1, FNBP1, NLGN2, NAB1, FBXW8, VAV2, TMEM132A, NUDCD3, ARL4D, POPDC1, KCTD15, BCL11A, COPS7A, FRMD4A, SSR3, AAMP, LDLR, CDC25A, CLOCK, MAX, PBX1, ERBB2, FHIP2B, TSR1, PCGF2,
RBM5, DPP9, DUSP4, DNAJC25-GNG10, PNMA8B, PLPP6, ELOVL6, SKAP2, HIC2, PRKAA1, GPR157, PHLPP2, MRPS2, CAMK2B, BTF3, ONECUT2, CTNNB1, RPN1, NACC1, MARS1, DST, CDC14B, GAPVD1, TBC1D24, SAMD4A,
ST14, FOXK1, NRXN3, ACTR1B, POLDIP3, RCAN1, KCNE4, ITPRIPL2, SLC25A40, GATAD1, USP12, SHC1, ANGPTL2, ZNF398, CIPC, CCNT1, PDPR, ENTPD4, CARNS1, ARHGAP31, KLHL24, KLK8, UBE2N, CCDC6, GAA,
KHNYN, CYB5B, GTF2A1, XYLT2, GNG10, CNTNAP1, TMCC3, TBC1D9B, DLD, SLC7A11, NAT14, TOLLIP, MAP2K3, EXOSC3, SLC35D1, SAP30BP, SLC7A5, HERC3, SH3PXD2A, SHANK3, MED29, PHF3, AGO1, TARS1, TMEM192,
TMX3, TET3, RCC2, TANC2, SCAMP4, MTMR9, GLTP, PRIM1, GSTCD, SMAD7, GIGYF1, AAK1, CBX7, IRAK2, EEIG2, LTAP1, PISD, MESD, CCNJ, VKORC1L1, MYL9, PRRT2, PDCD4, MSL1, PPP2R1A,
TRIM3, ENTPD6, HYAL2, CYP20A1, SIK1, ZFAND3, EIF4EBP2, LRIG2, NDC1, TMEM250, RNF157, TSC22D3, MLEC, MBD1, CHST3, VPS35L, NEK8, EIF4E3, ADCY6, EI24, TUBGCP5, UCP2, TRIB2, LPP, OLA1,
MOCS1, KRT18, SZRD1, ARHGEF10L, SFXN4, AGPS, ZYG11B, STAT3, EIF3B, PRPF38B, U2SURP, ZNF462, ZNF496, NCAPD2, ATF5, SLC2A3, ATP9A, LETM1, DTD2, ELF2, EDA, CKLF-CMTM1, PCDH7, MMD, SCD5,
H2AX, GATAD2B, TRIM71, CIRBP, KLF12, KIAA0513, IER2, SGSM3, EPAS1, GBA2, CALML4, PLXNA2, ARHGDIA, DUSP3, LRRC58, MGAT1, ZNF148, SC5D, KRT80, CNNM4, POM121, SLC2A1, MGA, PLP2, MIDEAS,
STBD1, SNRNP70, BRD9, SPOCK2, GET4, ZNF710, FOSL2, CDS2, RYR2, ZNF829, RTF2, GJB1, MIEN1, RLF, KCTD2, SYNGR2, PXMP4, ADAM10, PLPP3, ZNF74, NABP2, PSMB3, ILRUN, FKBP10, LARP4B,
AP1M2, CRKL, PLAG1, RRP15, ALCAM, CELF1, RAB11FIP4, CDCA8, SETD5, MOB1A, CKLF, TRAF2, ZNF445, RUSF1, SLC1A3, SH3BP5L, TGM2, PHB2, ADCY2, RHOC, EZR, AP2M1, FOXF2, RBM23, ELAPOR1,
SLC27A4, DHRS13, ZNF160, INHBB, RRAGC, IFNAR2, FAM171A1, PDIA4, YPEL2, CRIM1, LDOC1, EYA4, ZNF276, HAUS6, CPSF4, DCN, KLHL12, PCBD1, SLC19A1, FAR1, CLDN12, MXD4, FAM3C, PIP5K1A, RAB6A,
MARK3, RSL1D1, PPP4R1, SNCB, TMEM129, EIF4H, ATG9A, RICTOR, RFWD3, B3GALT6, KLHL21, ARF5, TLCD3B, PAQR4, PTPN14, NFIX, SEPHS2, G3BP2, POLR2J2, CASQ2, IQSEC1, XPNPEP3, PAIP2B, GPCPD1, UBE2Z,
UBE2H, LIF, LMNA, SEC22A, ADAM11, AMMECR1, TNPO3, AL391628.1, EHD1, SMIM13, RHOBTB1, POLE, RRP1B, NCLN, SHCBP1, LIMS2, STMN4, XPO4, LPIN3, SMURF2, PNMA8A, IRAK4, RASSF2, CRTAP, PSMD11,
TTYH3, TAF8, SENP5, NCOA7, GART, BOD1, STX17, PCTP, ZDHHC3, CNBP, A4GALT, RPL17-C18orf32, NCAM1, SYNGR1, SNAI1, PGM2L1, FAM131A, PTPA, TCAF1, SIAH2, FANCA, CALU, TGFA, COX20, KIF1A,
TSPAN4, RPL32, TFAM, SOX9, ABAT, SYVN1, PYGO2, PYCR3, COPB2, NDRG4, KAT7, FURIN, TET1, ZNF45, SYNJ2BP, MYO18A, KBTBD11, IP6K1, ITGAV, APPBP2, PANK3, SPTLC2, ZNF772, CYTH1, CAVIN1,
TMT1A, RAB29, ZNF480, AIF1L, PRRT3, TRIM25, ZDHHC18, INTS15, ZMYM4, COLGALT1, TMEM44, FBXO41, CGN, SLC39A14, MXI1, WDR5, FUT1, MRPS25, ANKRD52, RLIM, SMYD5, USP31, MRPL57, NUS1, SEMA3B,
SIPA1L3, RBM12B, CNTN2, KMT2A, PKMYT1, MECOM, SLC9A2, ENO2, TMEM120A, CSF1, EFNA1, LYRM2, CA12, AP1S3, UAP1L1, PAFAH1B2, GTSE1, AMOTL2, RPUSD4, NISCH, AMOT, LRP11, MANBAL, HOMER1, POLR2D,
ATP6AP1, RPS6KA2, KCTD5, SEC16A, ZNF33A, FSCN1, EGR3, NOVA2, RBSN, ATP2B1, PINK1, SNX30, DCTD, PRCC, IGF2, RNF26, TNPO1, NDEL1, IFFO2, PSMG4, CREBZF, DCLRE1B, CD164, CCNF, STARD7,
COL5A1, NAP1L4, PHF13, ZNF775, PLXNB2, LPCAT3, CCDC47, PRKCB, MRPL12, BLCAP, SERINC1, RAB4B-EGLN2, ENG, NTN1, TUSC2, REEP5, CSNK1A1, FBXW11, PYGB, DDX17, BACH2, HNRNPU, MAP1B, ATG10, PHC3,
TLE4, SMOC1, LAPTM4B, SLC35E1, ARL6IP1, NECTIN2, ARHGAP33, AL139011.2, SYT11, GSTK1, OTUD7B, CLEC11A, CRTC3, RAB9A, ADGRB1, ZNF655, METTL2A, TERF2IP, PPT1, CAMKK2, DDX42, EEIG1, KIF1B, SLC31A1, SESN3,
LIFR, SOD2, MPRIP, ALDH6A1, SDHA, TPM4, RANBP6, PALD1, RTF1, KCNN4, ZNF106, TBC1D12, FBRS, PTMS, ARMCX3, SMCO4, RNF125, AGO4, LMBRD1, B4GALNT1, ACER3, IGSF8, TRIM68, STK35, NALF2,
NPTXR, CALCRL, GUCD1, CACNA2D1, CDKN1B, USP14, AC011473.4, AC108488.2, ERC1, ITGA10, PLXNA1, CRCP, ITSN2, ZBTB21, FAM111B, MTR, KCTD20, PCYT1A, CLDN7, USP1, MANEAL, MDM4, EEF2K, FOXO1, PTPRH,
EXOC8, ALDH1A2, WDR90, TRIM8, SRFBP1, JARID2, ERMP1, SEL1L, REPIN1, YWHAG, UBXN2B, CCDC117, GATAD2A, KLHL6, FGF1, PADI2, TMEM245, PDXK, TCF3, ADGRL1, OTUD3, IRS2, ORAI1, PFAS, CDC37L1,
GLYR1, FEN1, GJC1, PPARGC1B, LMO4, CPSF2, CD59, PITPNB, B4GALT1, VPS4A, ST3GAL2, PDE4D, POMT2, DYNLL2, CRK, TGOLN2, IPO9, DHCR7, PBXIP1, PSME3IP1, KLHL15, FZD7, TMOD2, NR1D2, TSPAN14,
TRAPPC4, AEBP2, LLGL2, AP5B1, NMNAT2, DPF2, TBC1D16, DBNL, BRF1, SMURF1, LEPROT, STMN3, PABPN1, SERTAD3, PLAU, CPLX2, GRB2, PARP12, POGK, ANKLE2, ZNF516, FGFR3, NUP43, SEPTIN8, MYADM,
AC132217.2, RAP2B, NUFIP2, PGM1, POLR1A, EP300, KIF13A, NAGA, MTURN, CRAMP1, TMEM50A, DAB2, HES1, ADSS2, PEG10, TNPO2, LSM14B, SNTB2, ZMYND8, ZNF436, CASZ1, CSF3, CBLB, CAMSAP1, CEP350,
SLC50A1, MTAP, MAPK9, SPOPL, RNASEH2C, CFD, ZBTB6, NOP9, SAMD10, SCYL1, MYO6, PFKM, SMG5, HNRNPA3, IRGQ, PYCR1, TRMT10B, TTL, PPP1R9B, ZBTB20, STK39, RASGEF1A, HS3ST2, BTBD10, MAML1,
BORCS6, FIGNL2, IQCE, BCR, RGS3, RAB3C, SREBF1, USP7, SPCS2, KIAA1143, GPR161, STEAP3, EIF1AD, GLDN, ZFP14, ACTB, DDIAS, AL441992.2, ARID3B, IRAK1, IMPDH1, CALM3, PSMD3, AAGAB, GNPTAB,
FRMD6, DNAJB2, SLC6A9, BORA, TAGLN2, TSN, HDAC7, MET, PFN2, PHACTR4, SMNDC1, CAPZB, ZDHHC17, DCTN4, ZNF48, GRN, MTHFD2, CENPO, SLC39A1, CAPNS1, MYB, PCGF5, TTPAL, HIPK2, KIF11,
SEMA4D, MTG1, GYS1, FGF2, CDKN2B, CTNNBIP1, SLC38A2, GLB1L2, CDK2, STOM, OXSM, ADGRG6, MEAK7, ATXN1L, SPRY4, MTHFSD, NXN, ZNF326, NME1, RAB5C, ICMT, ZNF207, NADK, HSD17B10, RB1,
CDK5R2, MAN2A2, VEGFA, CORO1C, PRSS8, DCTN1, PDAP1, SMUG1, TMBIM6, MTCL2, ARHGEF1, CASP7, MAGI3, DTX4, ERBB3, ZCCHC24, MTMR3, RAD23B, CTSB, ZNF791, FGFR1, PIK3R3, MICALL1, WASF3, ZMIZ2,
NR4A1, SPATA2, KIF13B, DDX28, ARAF, MGLL, CDK16, DNAJC5, PDPK1, SRRM2, STX16, MTUS1, NF1, TPM3, DUSP18, HK2, EXOC7, JRK, EFNB1, PRKAB1, HADH, RFLNB, CMIP, USP36, SRSF2,
SMG7, SUFU, FAM50A, SIAH1, PCMTD2, PPP1R3C, KIF1C, ZNF714, UNC13B, IGFBP4, ZMAT2, STX6, CCDC88C, LIMK2, KIF3A, RNF215, SMG1, ZFP91, VAMP2, MYPOP, NDST1, ATP11A, SMCR8, SREBF2, HIRA,
ZFYVE9, UBE2D3, ZNF512, ARRDC4, CXCL14, DDB1, NEMP1, TBC1D20, N4BP3, CYB561A3, NXPE3, PPP2R5A, FLT4, SERTAD2, PROX1, MBD6, RAVER1, AC004223.3, HSPB8, MNT, SEPTIN9, BLTP2, BAHD1, GIMAP6, CHD5,
DENND11, ILK, PTGR3, PNMA6A, OXCT1, FADS1, SFXN3, C6orf89, MRPL49, GABARAPL1, HNF4A, C7, SLC25A22, MCC, SENP3, GOLT1B, QNG1, TIMP2, ADAM19, ZNF322, LRPAP1, STAT1, MEPCE, ZNF618, CARHSP1,
CCN2, SYPL1, TINAGL1, PEA15, CHD7, DAGLA, TMUB1, HAUS2, LRRC8B, GLIPR2, ZNF107, JPH1, CHMP2B, MEGF9, TPRG1L, CCND2, CACUL1, FBXO10, ATP1A2, APOLD1, PCSK7, ABHD14B, DNAJB1, MEF2C, RREB1,
EPHX1, RPUSD1, CPD, TOR3A, NPTX1, WDR1, ERO1A, SMARCD1, TENT4A, CDC42EP1, RRM2, RFFL, PLOD3, XIAP, PGK1, KIRREL1, ITPRIP, MARCHF6, ARL15, SPINT1, CD47, SCRT2, AC107871.1, AL355312.5, TMEM63B,
TULP4, PRTG, LDLRAD4, PRKAR2B, ATP8B2, CD70, SELENOI, CSRNP3, ADD1, SAMD4B, SERBP1, TEAD3, PTGES, YKT6, GNAI3, ARHGAP35, NGRN, NEDD4L, SEC61A1, PATZ1, TLE3, PHC2, MGRN1, RMND5A, TGFBR1,
DNAAF9, EIF5, HEATR5A, SPIRE1, ATF3, INPP5B, CCDC25, VTI1B, ZBTB10, SGPL1, RNASEH1, SNX27, DLST, TMEM178B, STK11, STRADA, C6orf120, CD83, BAP1, PPP1R3B, SLC61A1, CEBPA, MRTO4, CAB39, PALM2AKAP2,
ABCA2, DCAF6, ZBTB40, ARFGAP3, MAP3K2, MED14, ACSL4, FZD6, KLF16, PRR12, CNN2, KMT2D, B4GALT5, PCNX1, GGA2, E2F7, TMA16, ESRP2, REL, PSKH1, TOMM6, SCAMP5, NFIB, AGTRAP, RNPEPL1,
COL1A1, ARL8A, IRF2BP2, SGSH, YWHAZ, FOXM1, ZNF562, STK24, SLC7A2, ARL10, CENPF, EGLN2, NFATC2IP, NECAP2, FAM47E-STBD1, SUN1, LRATD2, ZNF146, SLC16A10, H1-0, RC3H2, TRAPPC10, SPR, TMEM170A, PRPS1,
PRKAB2, PRKDC, ASPNAT, XBP1, CANT1, NIPAL3, IBTK, AP2B1, IFNAR1, SULT4A1, UNC45B, SLC13A3, CAD, BMP7, BHLHE40, NCKIPSD, GSK3B, ZBTB45, NENF, BTG2, ARHGEF2, POU2F1, ANKS6, TMED7, CHCHD1,
NT5DC3, AQP3, ABI2, CHL1, YIPF4, RPRML, CBX8, DMTF1, ARF3, GNG7, DHX33, NAAA, ZFHX2, SLC22A23, LSS, PCGF3, PMP2, PDIA6, SLC44A1, FOXJ3, SIK2, NIPSNAP2, PACC1, CMTM4, RALA,
PIGQ, SPOCK1, NOLC1, MRI1, ADAT2, PLEKHA2, CCND1, SUMO1, ZNF621, SH2B3, GPNMB, KITLG, DHTKD1, CHCHD7, HCFC1, CTDSP1, FAM43A, CDKN1A, SYT16, AK5, FLNA, LRRC20, POLL, HYCC2, SPARC,
PPM1F, SREK1, AGAP2, SPINT2, ZNF331, ANGEL1, COQ8A, RNF114, CTSL, RANBP10, STK38, IL6ST, PGR, IPO11, C11orf87, CLCN7, ZSWIM1, PCDH1, ZIC5, VAMP4, SLC20A2, NEFL, SMC3, NME6, THRA,
CHML, MRPL4, UBTF, NFAT5, MOSMO, USO1, CNEP1R1, BHMT2, CNOT9, ZCCHC3, STK40, TFAP4, MCFD2, SYP, DIS3L2, SELENON, PRXL2A, ZNF514, PITPNA, TMEM100, RAPH1, METTL2B, SLC25A39, ALMS1, LUC7L3,
C19orf25, RXRA, NR2C2AP, ZBTB7A, ACVR1B, SPRED1, HIVEP2, TNS1, RAB35, TRIB1, BTN3A2, HIPK3, ZNF697, NARS1, WDR26, GDAP1, SURF6, SEMA3C, ETNK2, DCP2, FOXO3, KBTBD6, LRRC57, PNPLA7, SUPT6H,
NOP58, EMC1, STAT6, PMEPA1, DEGS1, LZTS3, SMG6, ADRA2C, MTFR1, PDE1C, GSE1, BRCA1, ZMIZ1, INHBE, SH3RF3, CTDSP2, CDV3, ABLIM1, IL13RA1, RALGAPB, TBC1D14, RRBP1, RAB3B, TEX19, PIP4K2B,
PPIP5K2, NEK9, MSN, N4BP2L1, DUSP1, UBFD1, MTSS2, PTK7, TIMM10B, CD44, HOXC4, SP1, POU2AF1, SMC2, RIMS4, MAP3K11, TMPPE, CBLN2, ZNF502, BMF, ATXN2L, GNAS, RNF121, NOL6, HSP90B1,
CYP51A1, OXSR1, CXADR, POM121C, PABPC4L, ACO1, SEC22C, ZBTB18, CPSF7, MBNL1, XRCC3, CHRNB2, SLC2A14, CPNE8, ENTR1, ZNF37A, PEAK1, PTP4A1, CAMK2G, CDC42SE2, NAV2, GAP43, MUL1, SEPTIN2, RFC1,
BCL2L2-PABPN1, DDOST, NCOA3, MMP24, FAM168B, LIN28B, NLK, EXTL3, HNRNPA1, VPS36, MAP4K4, MACROH2A1, TRIM11, SLC20A1, MLLT1, ZC3H12C, CSNK1G2, EIF3J, HIPK1, DLG2, TMEM164, MAPK14, EIF4G3, ZNF805, PHF2,
NUDT16, MMP14, RPS6KA4, NME1-NME2, UBE2G2, FAM219A, SF3B3, VEZF1, PCNP, TMTC3, PELI2, WDFY1, GFPT1, PPME1, VPS26B, ACOX1, EIF4B, MID1IP1, DPP8, ABHD2, PRRX1, SMAD9, OSBP, NTRK2, AL365205.1,
WIPF1, OTUD5, NF2, GTF2E2, TLE5, CSRP1, ARIH2, SLC38A1, SCD, SAV1, BCORL1, GNPDA1, SLC7A6, RAB11FIP1, CDR2L, UBXN7, NT5E, AL022238.3, GTF3C3, MZB1, XPO7, UBN2, FOXN3, LTA4H, SLC25A30,
PICK1, CLASP1, CDK9, UBAC2, ANKFY1, HLF, RAF1, IBA57, AC013489.1, ABHD10, IFFO1, UBE4B, LIPH, TENT4B, UTP3, LMAN2L, FKRP, RBPMS2, HEG1, PECAM1, TNIP1, NKIRAS2, WBP2, HMGA2, NOTCH2,
PPP1R12B, EPN2, EHD3, AL139353.1, UNKL, GAB1, MARK2, HNRNPH1, CNNM3, WDR17, PDXDC1, PLP1, CLPB, VPS37B, LONP2, BICRA, PURB, C1orf216, PPP1R16B, KLHL5, NABP1, LONRF2, CYRIA, SH2D3C, MAPK1IP1L,
PIN1, LRRFIP1, HNRNPH2, RPP14, IST1, EBP, SGPP1, PA2G4, TP53INP1, NUP50, DESI1, GTPBP4, AL358472.7, CSNK1G1, EFNA5, SREK1IP1, HNRNPAB, PEX10, MYO1D, RPL7L1, RETREG1, AGPAT5, SIRAL2, GINS1, C5orf24,
TRHDE, EIF5A, JPT2, AZIN1, ETS1, CBX6, ID4, MTCH2, GPRC5A, DYNC1LI2, CMTM6, CHD3, GABPB2, YOD1, PID1, AHNAK2, CUX1, PACS1, ZC3H7B, SRF, FZD5, TSC22D4, CHURC1, SEMA6A, PTCH1,
TACO1, MYL6, ARF1, SUSD6, BRD4, ELOVL1, KMT5B, CTTN, HPCAL4, PODXL, AP001267.5, USP40, SET, RBM33, WDR11, CBX2, ATP11B, INPP5A, UBTD2, KCMF1, OAT, UBL3, DNAJB6, LARP1, BBC3,
PLEKHN1, CERK, VMP1, INSR, MAP4, MIDN, SSH1, NCR3LG1, CYTH3, TP53INP2, RNF216, EFHD2, TRAM2, TMED3, CIAO1, ATP13A3, AC068946.2, KLHDC3, MED28, PYCR2, LRRC14, TSSC4, ZFP90, ATXN7L3, CREB3L2,
GXYLT1, RPL37, ABCB8, AKT2, SH3BP2, CAMTA2, COX19, SPRING1, NDUFV1, ZNF862, BANF1, LMBR1, SYNPO2L, HUS1, RTL6, DCAF16, THOC5, ING5, FKBP14, NUDT3, ZKSCAN8, MAPKAPK2, DSTYK, BMPR2, ZNF609,
AARS1, TM2D3, QSOX2, MED19, TRIM65, ITGB3, MTMR1, BICD1, DET1, GAN, BNIP1, VTA1, PIK3R1, TSPAN9, AFF1, SUN2, RTL10, ARHGAP30, FBXL14, AMOTL1, SIK3, PLAGL2, PREPL, CDK5R1, TNRC6B,
MCL1, LUZP1, MMP15, CDH13, PREX1, NECTIN1, TIMM17B, PDE8A, AL135905.2, FAM20B, B4GAT1, COA4, YRDC, TTC8, PRPS2, BRD1, FGD1, ETV3, SPOUT1, NR2F1, PUM1, PHF12, KIF3B, SETD7, CBY1,
SLC16A2, DNASE2, UBE2R2, TMEM25, ETF1, NR3C1, CREB5, SLC36A1, APP, DGCR2, H6PD, ESS2, APBB2, MBP, LRRC45, MCAT, UPF1, TSPAN17, VMA12, PTPRJ, TPM2, SEMA4B, EZH1, ACER2, HDIP1,
HACD3, SMARCD2, ROR1, TMEM43, ZBTB7B, TUB, TRIQK, TRIM56, FADS2, FOXK2, SCARB2, RACGAP1, ZNF212, RNF146, DNMBP, ZNF320, CD93, P3H3, AC093884.1, WIPF2, SEMA4C, CHD2, PKNOX2, ZKSCAN1, DBN1,
YWHAB, MECP2, HDGF, CLPTM1L, AC046185.1, DCAF8, ZFYVE21, PERP, ZCCHC17, RGS5, WAC, PIM1, AC011511.4, AKAP8, HPS5, SIAE, VANGL1, IHH, ORC6, PRR11, WEE1, FBXL19, MGAT5, DCAKD, MED22,
IL1R1, AHCTF1, YY1AP1, PLA2G12A, KANSL3, GSTM3, ENTREP3, CNOT6L, HTD2, PGP, MAP3K20, MYO1C, PRKAR1A, BRWD1, TEAD1, SFT2D2, CX3CL1, RALBP1, EPN1, ARFGEF3, PXN, GNL3L, SYDE1, CACFD1, MAPKAPK3,
TES, CCN1, RAD51AP1, MTMR12, GNG12, TAF5L, CARM1, LIMD2, BET1, ZNF711, FBXO28, LEMD2, DVL3, AFF4, RSRP1, ATP6V1D, MINPP1, C2CD2L, NFIC, SBK1, DUSP16, SH3BP4, BASP1, LIMD1, RAD23A,
ZNF587, SYMPK, IGF2BP1, RFNG, MAP1A, TRAK1, NTSR1, PCDH10, CBL, HNRNPUL2, PI4KB, SUMF2, DOT1L, CYB561, CCL5, RPL13, CELSR3, SAR1A, POLE3, SLC27A1, TSPAN7, ACVR2A, ENSA, PTPRB, ZCCHC14,
DEDD, KATNBL1, MAFK, KDM7A, ZYG11A, MAP3K12, ZBTB44, ZBTB33, ZBTB4, LGALSL, MCM3, IFI16, B4GALT2, PPP2CB, DLGAP4, LARP4, DCAF12, SNRK, PLEKHB2, AL031708.1, SV2B, C22orf39, DHCR24, HOXB13, SPTBN1,
TM9SF3, SOX2, SLC16A3, FRAT2, CD276, ARL8B, MVP, QKI, NPLOC4, TENT5A, SERPINE1, MIS18A, CTDSPL, LASP1, ANKRD27, C18orf32, WDR45B, PNKD, MIGA1, NRARP, SNX11, SESN2, SLAIN2, RRP7A, TXNIP,
USF1, KPNA6, ZNF317, KDM6B, PIK3CB, EGR2, PRRG4, NIPSNAP1, DIAPH1, MYLK, ZBTB39, PLXND1, MSRB3, SLC29A2, RANBP9, VASH1, ZHX3, OXNAD1, HIF1AN, SAE1, XRCC5, ZBTB43, WDR36, HMGA1, TM7SF3,
SLC6A17, ADIPOR2, CASKIN2, PSENEN, SIKE1, GOSR1, FNTA, DIDO1, EIF4E2, AP1S1, SLC35B4, NUTF2, PPFIA1, CANX, MAGT1, PAFAH1B1, FOXRED2, PFKFB3, NXF1, TOMM70, SMARCC1, SLC30A3, TMEM205, PIGM, IPO5,
MRPS18A, ACBD3

microRNA: hsa-miR-532-3p
